# GO0006333 chromatin assembly or disassembly

Organism: Homo sapiens
Source: miEAA, miRWalk GO mature

microRNAs (15):
- hsa-miR-125b-2-3p
- hsa-miR-146a-5p
- hsa-miR-186-5p
- hsa-miR-222-3p
- hsa-miR-335-5p
- hsa-miR-34a-5p
- hsa-miR-365a-3p
- hsa-miR-423-3p
- hsa-miR-449a
- hsa-miR-505-3p
- hsa-miR-548a-3p
- hsa-miR-559
- hsa-miR-615-3p
- hsa-miR-661
- hsa-miR-877-3p
